ZNF101 (zinc finger protein 101)
Homo sapiens, ChEA3 tissue library, brain

Content: genes co-expressed with the factor in samples of this tissue

Co-expressed genes (300):
IKZF3, TCF23, RP1-76C18.1, TRIM72, PDE6A, SH2D3A, SNX29P2, HCAR1, CA5A, TNFRSF9, F2RL3, SLFN12L, CTCFL, KCNK6, TMEM236, SLC25A45, TOGARAM2, NIBAN3, AL365202.1, ZBTB8B, NUGGC, RHD, RP11-307A17.2, C5AR2, CNOT9,
DENND2C, CRX, ZNF665, CCDC122, PTPN7, TRA2A, RP11-386I23.1, FCAR, AMD1P4, SPN, HAMP, RP11-568K15.1, ANKLE1, SACK1F, PKD1L2, RDH16, PRSS27, DELEC1, SEC14L6, GGT6, CRACR2A, LRRC74B, IL12RB1, AC008565.1, NCKAP1L,
NANOG, SIGLEC10, ORC6, SAXO2, GALR1, CYP2B6, POLR1G, SCIN, CTC-281F24.3, SLC30A2, C4orf36, LRRC57, RNF125, ZC3H11D, TECRL, EFCAB3, TMEM154, KIR3DX1, NPC1L1, UGT2A1, PIGR, LINC02898, TRIM73, USHBP1, KLRD1,
TSPAN10, ZNF556, HTN1, RP11-153M7.3, SERPINA10, NCMAP, CA6, ZNF814, CCR4, PNLIPP1, GUSBP3, IYD, RP11-124L9.1, MDM4, SHPRH, CCL28, ACKR2, ERCC8, CYP1A2, HYAL4, FBXO48, PTGIR, CFAP69, LDHAL6CP, GFI1B,
MMS22L, IZUMO2, PRRG4, AKR1D1, ZNF891, CATSPERB, TLCD2, ZNF26, TOR1AIP2, RP5-1000K24.2, PAN3, ZNF66, CLN3, OLA1P3, ZNF969P, ADH4, C6orf132, KCNA7, L2HGDH, SLC25A37, SAG, DYNAP, TRIM38, ZNF793, GCNT3,
ZNF286A, MEIOC, CYP4F8, C4BPB, REXO1L1P, ANKRD10, ZNF121, C1orf167, SPATA6L, MEFV, ZNF554, NPFFR1, ATP8B3, HNRNPA1P54, RHOH, ZNF774, ACSM2A, HELLS, MYCBPAP, LYL1, TNFAIP8, DUOX2, CYP2B7P, ARHGAP15, G6PC1,
XPNPEP3, RP11-492C2.1, ZNF383, TMEM105, HSD17B2, CCDC38, HELB, PARP15, TMPRSS4, RASEF, CHST12, SLC9A4, TCAF2, NXNL2, KLHL6, PGBD4, OPRD1, CIROZ, MOCOS, AC025335.1, ZNF562, ZKSCAN3, RP11-153I24.5, EPPIN, YWHAQP5,
GADL1, SLC36A2, MYLK3, IAH1, RP11-44F14.1, PLIN5, CYSLTR1, ANGPT4, ZNF850, EMP2, DAAM1, MTND4P30, RP11-229P13.2, ITK, ACSM3, C1orf56, LY9, GBP4, HERC2P8, CAPZA3, MRLN, ACSM2B, CATIP, NLRP12, CLLU1,
ARID2, MYOM3, GTF2IP7, MTO1, NPEPPS, TMEM209, MZB1, SRGAP1, RP11-515E23.1, CDH17, CENPK, LCLAT1, NUSAP1, TPH2, HERC2P5, OCLN, FCRL2, RAD51D, GIPR, TSLIG3C, SLC19A3, CTD-2554C21.2, CTD-2521M24.4, CEP152, CRLF3,
RAD52, PRPS1L1, RP11-15G8.1, P2RX4, SHISAL2A, KLRK1, RASSF6, CABP4, EYS, SLC27A5, CA5B, POLR2J3, MTHFD2P1, SRSF10, GSG1, TAF8, PPP5D1P, PTBP2, RP11-286N22.8, ADGRE2, AP003068.18, SLC35A3, HTRA4, MTPAP, RP11-124D2.7,
RP11-484L7.2, TLK1, CGAS, AP006285.1, AP006285.2, OR7E1P, RP4-635E18.9, AC156455.2, TMEM212, AP002962.1, SPRYD4, ALPK1, ASNSP6, RP11-749H20.3, SKIL, SRSF6, FANCD2, CEP43, GSDMA, CNKSR3, NECTIN4, TRPM8, ZNF713, PROSER3, GEMIN6,
CTD-2026D20.3, CDKAL1, SPC24, TRAPPC3L, LILRA2, APELA, CD3G, CASP10, TMEM40, ABCC6, CASP14, CLEC7A, INTS6, FER1L5, POTEC, CTC-543D15.1, RP11-10O17.1, LSM12, CPN2, ADGRF1, PCDHB1, ASZ1, CFAP221, ZNF333, DNAJC24
